fatty-acyl-ethyl-ester synthase activity
Mus musculus, Gene Ontology annotations

Catalysis of the reaction: a long-chain-acyl ethyl ester + H2O = a long-chain carboxylic acid + ethanol.

Identifier: GO:0030339
Synonyms: fatty-acyl ethyl ester synthase
Parent terms: is a carboxylic ester hydrolase activity
Aspect: molecular function
Evidence codes: EXP inferred from experiment; IEA electronic annotation; ISO sequence orthology

Genes annotated directly (2):
- Ces1d (carboxylesterase 1D): enables, EXP PMID:15269189; IEA; ISO
- Ces1g (carboxylesterase 1G): enables, ISO
